Organism: Homo sapiens
Source: miEAA, miRPathDB WikiPathways mature

microRNAs (35):
hsa-miR-101-3p, hsa-miR-10b-5p, hsa-miR-128-3p, hsa-miR-1305, hsa-miR-130a-3p, hsa-miR-155-5p, hsa-miR-181b-5p, hsa-miR-185-5p, hsa-miR-196b-5p, hsa-miR-199a-5p, hsa-miR-19a-3p, hsa-miR-19b-3p, hsa-miR-22-3p, hsa-miR-27a-3p, hsa-miR-29b-3p, hsa-miR-3160-5p, hsa-miR-3188, hsa-miR-331-3p, hsa-miR-33a-5p, hsa-miR-34a-5p, hsa-miR-3690, hsa-miR-4301, hsa-miR-4426, hsa-miR-4638-3p, hsa-miR-4647,
hsa-miR-4662b, hsa-miR-4668-3p, hsa-miR-4699-5p, hsa-miR-497-5p, hsa-miR-582-5p, hsa-miR-605-5p, hsa-miR-607, hsa-miR-744-5p, hsa-miR-9-5p, hsa-miR-92a-3p

microRNA set: SREBF and miR33 in cholesterol and lipid homeostasis
